Organism: Homo sapiens
Source: DisGeNET, all sources
Class: Anatomical Abnormality

Score 0.1 to 0.3 (8):
- APC (APC regulator of Wnt signaling pathway)
- KRT17 (keratin 17)
- CDH1 (cadherin 1)
- CTNND1 (catenin delta 1)
- KRT6A (keratin 6A)
- KRT6B (keratin 6B)
- KRT16 (keratin 16)
- ANTXR1 (ANTXR cell adhesion molecule 1)

Score below 0.1, mostly text-mined (30):
- POSTN (periostin)
- PTGS2 (prostaglandin-endoperoxide synthase 2)
- TP53 (tumor protein p53)
- ADAM10 (ADAM metallopeptidase domain 10)
- BRAF (B-Raf proto-oncogene, serine/threonine kinase)
- FRK (fyn related Src family tyrosine kinase)
- MTOR (mechanistic target of rapamycin kinase)
- NR5A1 (nuclear receptor subfamily 5 group A member 1)
- IL1A (interleukin 1 alpha)
- IL1B (interleukin 1 beta)
- KRT5 (keratin 5)
- MT-CO2 (mitochondrially encoded cytochrome c oxidase II)
- MUC2 (mucin 2, oligomeric mucus/gel-forming)
- MYC (MYC proto-oncogene, bHLH transcription factor)
- PKD1 (polycystin 1, transient receptor potential channel interacting)
- PKD2 (polycystin 2, transient receptor potential cation channel)
- PLA2G4A (phospholipase A2 group IVA)
- PLXNA2 (plexin A2)
- PTCH1 (patched 1)
- REN (renin)
- SDC1 (syndecan 1)
- VDR (vitamin D receptor)
- ZIC2 (Zic family zinc finger 2)
- CASP14 (caspase 14)
- IGHV1-12 (immunoglobulin heavy variable 1-12 (pseudogene))
- BCCIP (BRCA2 and CDKN1A interacting protein)
- HMCN1 (hemicentin 1)
- MIR17 (microRNA 17)
- MIR21 (microRNA 21)
- MTCO2P12 (MT-CO2 pseudogene 12)

Disease: Epithelial cyst
UMLS: C0014511
